# 3'-UTR-mediated mRNA stabilization

Organism: Candida dubliniensis CD36
Source: Gene Ontology annotations
Aspect: biological process
Evidence codes: IEA electronic annotation

An mRNA stabilization process in which one or more RNA-binding proteins associate with the 3'-untranslated region (UTR) of an mRNA.

Genes annotated directly (1):
- CD36_63610 (uncharacterized protein): acts upstream of or within, IEA

Identifier: GO:0070935
Synonyms: 3'-untranslated region-mediated mRNA stabilization
Parent terms: is a mRNA stabilization
